Organism: Homo sapiens
Source: Harmonizome dataset ChEA Transcription Factor Targets
Set type: transcription factor
Association: target gene-transcription factor associations from low-throughput or high-throughput transcription factor functional studies
Measurement: association by data aggregation

Genes (3083):
AAGAB, AAR2, AARS2, ABCC1, ABCG1, ABHD1, ABHD11, ABHD13, ABHD15, ABHD17B, ABHD2, ABHD5, ABI2, ABI3, ABRAXAS2, ACADSB, ACAP3, ACBD3, ACBD5, ACKR4, ACO1, ACO2, ACOT9, ACP1, ACSL1,
ACSL5, ACTL6A, ACTN2, ACTR5, ACTR8, ACVR2A, ACYP1, ADA, ADAM10, ADAM22, ADAMTS12, ADAT2, ADCK2, ADCY6, ADD3, ADGRA3, ADGRD1, ADGRE3, ADGRE4P, ADRA1A, ADRA2B, AEN, AFAP1L1, AFG2A, AFM,
AFMID, AGBL1, AGBL3, AGBL4, AGBL5, AGPAT1, AGPAT3, AGPAT4, AGPAT5, AGPS, AHRR, AIRIM, AK2, AK3, AKAIN1, AKAP8, AKAP9, AKIP1, AKIRIN2, ALDH4A1, ALDH9A1, ALDOC, ALG1, ALG10B, ALG11,
ALG14, ALG1L2, ALG5, ALG8, ALKBH8, ALMS1, ALOX5AP, ALX1, AMIGO3, AMMECR1L, AMZ2, ANAPC13, ANGPT1, ANGPTL1, ANKFY1, ANKH, ANKRD17, ANKRD20A11P, ANKRD20A3P, ANKRD27, ANKRD34C, ANKRD39, ANKRD42, ANO5, ANO8,
ANP32B, ANP32E, ANTXR1, ANXA11, AP2A2, AP2S1, AP4E1, AP4M1, AP4S1, AP5B1, AP5M1, APBB1IP, APP, AQP12A, AQP2, AQP9, ARF2P, ARF4, ARF5, ARF6, ARFGAP2, ARG2, ARHGAP25, ARHGAP30, ARHGAP45,
ARHGDIA, ARHGDIB, ARHGEF2, ARHGEF37, ARHGEF7, ARID4A, ARID5A, ARL10, ARL11, ARL14EPL, ARL2, ARL4D, ARL6IP4, ARL8A, ARMC2, ARMCX1, ARNT, ARPC4, ARPC5, ARPP19, ARRB1, ARSK, ASB1, ASB3, ASB6,
ASCC1, ASCC3, ASF1B, ASIC4, ASNSD1, ASPM, ASPSCR1, ASXL1, ASXL3, ASZ1, ATAD2, ATAD5, ATF4, ATF7IP, ATG101, ATG16L2, ATG2A, ATG3, ATG4C, ATG4D, ATG5, ATG7, ATIC, ATL1, ATMIN,
ATP10A, ATP10D, ATP13A1, ATP13A2, ATP5F1A, ATP5F1D, ATP5PB, ATP5PF, ATP5PO, ATP6AP1, ATP6V0E1, ATP6V1B2, ATP6V1C1, ATP6V1F, ATP6V1G1, ATP6V1H, ATP7A, ATPAF1, ATPSCKMT, ATRAID, ATRIP, ATXN7, ATXN7L1, AUNIP, AURKB,
AVL9, AZI2, B3GALT1, B3GALT5, B3GALT5-AS1, B3GLCT, B4GALT3, B9D1, BAALC, BAALC-AS2, BABAM1, BACE2, BACH1, BAG6, BAIAP2, BAMBI, BANF1, BANP, BAP1, BARHL2, BASP1-AS1, BATF3, BAX, BBC3, BBS12,
BBS5, BBX, BCAS2, BCAT2, BCKDK, BCL11A, BCL2L14, BCL7A, BCLAF1, BCLAF3, BCO2, BFAR, BICD1, BICD2, BIN1, BLMH, BLOC1S6, BLTP1, BLTP3A, BLVRA, BMP10, BMP2K, BMP3, BMPR2, BNIPL,
BOLL, BPGM, BRAT1, BRCC3, BRD9, BRK1, BRPF1, BSDC1, BSG, BTBD2, BTD, BTG1, BTNL2, BTNL3, BTNL8, BUB3, C11orf58, C11orf68, C11orf71, C11orf86, C12orf43, C12orf56, C15orf32, C15orf40, C16orf54,
C17orf100, C19orf81, C1GALT1, C1orf74, C2CD2, C2orf42, C2orf68, C3orf49, C4orf50, C5orf15, C5orf24, C5orf47, C6orf118, C6orf89, C7orf25, C8B, C8G, C8orf48, CAB39L, CABCOCO1, CABLES1, CACNA1C, CACNA1S, CACTIN, CADM3,
CALCB, CALHM4, CALHM6, CALML5, CALR3, CALU, CAMK2N1, CAMKMT, CAMKV, CAMSAP2, CAND2, CAPN1, CAPN7, CARD16, CARNMT1, CARNS1, CASD1, CASP6, CASP7, CASP8, CASP9, CATSPER1, CAV1, CAV2, CAV3,
CBFB, CBLC, CBLN1, CBR4, CBX1, CBX2, CBY1, CC2D2A, CCAR2, CCDC12, CCDC125, CCDC14, CCDC142, CCDC159, CCDC171, CCDC174, CCDC25, CCDC33, CCDC50, CCDC51, CCDC54, CCDC6, CCDC71, CCDC71L, CCDC87,
CCDC93, CCDC97, CCL2, CCL7, CCM2, CCNC, CCND1, CCND3, CCNDBP1, CCNG2, CCNJL, CCNK, CCNO, CCNT2, CCNYL1, CCT6A3P, CCT7, CD14, CD151, CD164, CD200R1, CD244, CD248, CD320, CD34,
CD4, CD7, CD84, CDC25B, CDC26, CDC37, CDC42BPG, CDC42EP1, CDC42EP2, CDC42EP3, CDC42EP4, CDC50B, CDC7, CDCA5, CDCA7, CDCA7L, CDH1, CDH24, CDK13, CDK17, CDK4, CDK5RAP2, CDK8, CDK9, CDKAL1,
CDKL2, CDKN1A, CDKN1C, CDKN2A-AS1, CDNF, CDS1, CDS2, CDV3, CEBPB, CELA1, CELSR2, CELSR3, CENPA, CENPN, CEP15, CEP164, CEP19, CEP192, CEP250, CEP290, CEP55, CERCAM, CERS4, CERS6, CERT1,
CETN3, CFAP410, CFAP69, CFL1, CFLAR, CHAF1B, CHAMP1, CHCHD1, CHCHD5, CHCHD7, CHD1, CHD4, CHD7, CHDH, CHEK2, CHERP, CHGB, CHKA, CHMP1B, CHRAC1, CHRNA2, CHST10, CHST12, CHST13, CHST2,
CHSY1, CHURC1, CIAO2A, CIAO3, CIC, CIMIP6, CIRBP, CIROZ, CLASP1, CLDN7, CLDN8, CLEC1A, CLHC1, CLIC5, CLIC6, CLIP2, CLK2, CLN8, CLPB, CLPP, CLPX, CLSPN, CLUH, CLXN, CLYBL,
CMAS, CMPK2, CMTM7, CMTR2, CNBD2, CNEP1R1, CNIH3, CNIH4, CNMD, CNNM3, CNNM4, CNOT11, CNOT2, CNOT3, CNR2, CNRIP1, CNTFR, CNTLN, COA4, COASY, COG2, COG5, COL14A1, COL22A1, COL23A1,
COL4A1, COL7A1, COLGALT1, COLGALT2, COMMD5, COMMD7, COPB2, COPRS, COPS4, COPS6, COPS7B, COPS8, COPZ1, COQ10B, COQ8B, COX11, COX14, COX5B, COX8A, CPD, CPEB2, CPEB4, CPOX, CPSF1, CPTP,
CRB2, CRCP, CREB5, CREBRF, CREBZF, CREG1, CREM, CRIPT, CRMA, CRYBA1, CRYZ, CRYZL1, CS, CSMD1, CSN3, CSNK1G3, CSNK2A1, CST6, CSTB, CSTF2T, CTBP1, CTC1, CTCFL, CTDSP1, CTDSP2,
CTNNB1, CTNND2, CTR9, CTSB, CTSF, CTSL, CTSL3P, CTSW, CTU1, CTXN2, CUL7, CUX1, CWC15, CXCL10, CXCL2, CXCL3, CXCL6, CYB561A3, CYB5A, CYB5B, CYB5R1, CYFIP1, CYP1A2, CYP20A1, CYP24A1,
CYP26B1, CYP4F29P, CYP4V2, CYP7B1, CYRIA, CYTH4, CZIB, D2HGDH, DAAM1, DAND5, DBP, DBR1, DBT, DBX2, DCAF11, DCAF12L1, DCAF13, DCAF17, DCAF4, DCAF7, DCAF8, DCAKD, DCD, DCP1A, DCP1B,
DCP2, DCTD, DCTN3, DCTN5, DDA1, DDOST, DDX11, DDX31, DDX39A, DDX39B, DDX49, DDX54, DDX59, DEFB114, DEFB127, DEFB132, DEGS2, DENND10, DENND2B, DENND2D, DENND4C, DENND6A, DENND6B, DERA, DERL3,
DESI2, DHCR24, DHFR, DHRS1, DHRS13, DHRS7B, DHRS9, DIMT1, DIO3, DISC2, DKC1, DLEC1, DLG2, DLGAP5, DLST, DLX1, DMRTA2, DNAAF10, DNAH12, DNAJA3, DNAJB1, DNAJB14, DNAJB6, DNAJC10, DNAJC5,
DNAJC7, DNAJC8, DNAL1, DNALI1, DNASE1L1, DNASE1L2, DNASE2, DNASE2B, DNM2, DNMT3A, DOK2, DOK6, DOP1B, DPCD, DPEP3, DPH1, DPH7, DPM2, DPM3, DPPA4, DR1, DRC8, DRD2, DRD4, DSC2,
DSCC1, DSCR8, DSPP, DTD1, DTWD1, DTX2, DUSP1, DUSP10, DUSP2, DUSP28, DUSP4, DUSP5, DUSP5P1, DUSP7, DYM, DYNLRB1, DYNLT1, DYNLT2B, DYRK1A, E2F3, E2F6, E2F7, EBNA1BP2, ECE2, ECEL1P2,
ECHDC1, ECI1, ECT2L, EDC3, EDEM2, EDEM3, EDIL3, EEF1B2, EEF1G, EEF2, EEIG1, EFCAB8, EFEMP2, EFL1, EFNA1, EFR3A, EGLN1, EGOT, EGR1, EHD1, EID1, EIF1AD, EIF1AX, EIF1AY, EIF1B,
EIF2AK3, EIF2AK4, EIF2B5, EIF3B, EIF3L, EIF4E2, EIF4ENIF1, EIF4G1, EIF5B, ELAC2, ELFN2, ELL2, ELL3, ELMO3, ELMOD2, ELOVL2, ELOVL5, ELOVL6, ELOVL7, ELP6, EMB, EMC2, EML3, EMX1, EN1,
EN2, ENDOG, ENDOV, ENGASE, ENOPH1, ENPP2, ENPP7, ENSA, ENTPD3, ENTPD4, ENTPD7, ENY2, EPC2, EPHB4, EPM2A, EPM2AIP1, EPO, EPS15L1, ERAL1, ERBB4, ERCC1, ERCC4, ERCC5, ERCC6, ERCC6L2,
ERCC8, ERICH1, ERLIN2, ERMP1, ERO1B, ERP29, ESRP1, ESRP2, ESRRG, ETFRF1, ETHE1, ETNK1, ETV5, ETV6, EVA1B, EVI2A, EXD2, EXOG, EXOSC1, EXOSC10, EXOSC2, EXOSC4, EXOSC5, EXOSC6, EXOSC7,
EXOSC9, EYA3, EYA4, F11, F12, F13A1, F2RL2, F5, FAAP100, FAAP20, FABP4, FABP5, FABP9, FADS1, FADS2, FADS3, FAF1, FAM107B, FAM110A, FAM120B, FAM133B, FAM149A, FAM149B1, FAM174A, FAM174C,
FAM181A, FAM181B, FAM217B, FAM219B, FAM220A, FAM234B, FAM43A, FAM43B, FAM47E, FAM53B, FAM53C, FAM76B, FAM78A, FAM8A1, FAM91A1, FANCL, FAR1, FARP2, FASTKD2, FASTKD4, FAU, FBP1, FBXL14, FBXL4, FBXL8,
FBXO16, FBXO21, FBXO22, FBXO25, FBXO36, FBXO48, FBXO8, FBXW11, FBXW5, FCAR, FCF1, FERMT3, FES, FEV, FEZF2, FFAR3, FGD2, FGF2, FGFR1, FGFR1OP2, FGFRL1, FHIP2A, FHL3, FIP1L1, FIS1,
FMN2, FMR1, FNDC11, FOSL1, FOSL2, FOXK2, FRAT1, FREM3, FRG1, FRRS1L, FRZB, FSTL3, FUCA1, FUCA2, FUS, FUT8, FYB1, FZD2, FZD5, FZD7, FZD8, G0S2, G2E3, GABARAP, GABARAPL2,
GABBR1, GABRQ, GAL3ST3, GALNT1, GALNT11, GALNT16, GALNT2, GALNT4, GALR2, GALT, GANC, GAPDH, GARS1, GAS5, GAST, GATA2, GATA4, GBE1, GCC1, GCLM, GCN1, GDF11, GDI1, GDPD5, GEM,
GFI1, GFM2, GFPT1, GFRA3, GGACT, GGT5, GIMAP1, GINS1, GJB2, GJD3, GLB1, GLCCI1, GLE1, GLI3, GLIPR2, GLIS3, GLMP, GLRX2, GLT1D1, GLUL, GMIP, GMPPA, GMPR, GMPS, GNA13,
GNB3, GNG10, GNG11, GNG5, GNL1, GNL2, GNPAT, GNPDA2, GOLGA2, GOLGA3, GOLGA4, GOLPH3, GON4L, GOSR1, GP1BB, GPAA1, GPANK1, GPAT3, GPATCH11, GPATCH3, GPATCH4, GPD1, GPD2, GPHN, GPLD1,
GPR107, GPR137, GPR143, GPR152, GPR31, GPR6, GPRC5C, GPRC5D, GPSM3, GPX4, GRHL2, GRHPR, GRIK3, GRIN2C, GRIPAP1, GRK2, GRK5, GRM4, GRN, GRPEL1, GSC2, GSDMC, GSE1, GSG1, GSKIP,
GSR, GSTO1, GSTO2, GSX2, GTF2A2, GTF2B, GTF2H5, GTPBP2, GTSE1, GUCY1A2, GUCY2D, GUK1, GULP1, GZF1, H1-0, H1-1, H1-3, H2AC12, H2AC13, H2AC14, H2AC15, H2AC20, H2AC25, H2AC4, H2AJ,
H2AX, H2BC11, H2BC13, H2BC15, H2BC21, H2BC3, H2BC4, H2BC8, H2BC9, H2BP2, H3C1, H3C11, H3C2, H3C3, H3C4, H3C6, H3C8, H4C1, H4C11, H4C12, H4C14, H4C16, H4C2, H4C3, H4C4,
H4C6, H4C8, HACD4, HACE1, HAO1, HAPLN3, HAPSTR1, HAR1B, HBA2, HBM, HBP1, HCAR3, HCFC2, HCLS1, HDAC4, HDDC2, HDHD5-AS1, HEATR6, HEBP1, HEMK1, HEMK2, HERC1, HERC5, HERPUD1, HESX1,
HEXA, HEXD, HFE, HGH1, HGS, HHEX, HHLA1, HIC1, HIF1A, HIGD2A, HIP1R, HIVEP1, HK2, HLA-DMA, HM13, HMCES, HMG20A, HMGA1, HMGB2, HMGCL, HMGN1, HMGN2, HMGXB3, HMOX1, HMX2,
HNF4A, HNRNPH1, HNRNPL, HNRNPR, HNRNPU, HNRNPUL2, HOOK1, HOXA4, HOXD12, HOXD8, HPCAL1, HPDL, HPF1, HPRT1, HPS6, HPYR1, HRK, HS6ST1, HSD17B13, HSD17B4, HSD3B7, HSF1, HSPA13, HSPA5, HSPA8,
HSPA9, HSPB9, HSPBAP1, HTRA4, HTT, HUWE1, HYAL4, HYAL6P, HYCC1, IARS1, ICAM4, ICMT, IDH3A, IDH3B, IDI1, IER3IP1, IFFO1, IFIT2, IFITM2, IFNAR2, IFNGR1, IFT122, IFT140, IFT25, IFT46,
IFT52, IGF1R, IGF2BP1, IGFBP1, IGFBP4, IGFL1, IL10RB, IL12A, IL17RA, IL18RAP, IL21R, IL3RA, IL6, IL6ST, ILF3, IMMT, IMP3, IMPA2, INF2, ING3, INIP, INO80, INPP1, INPP5D, INSIG1,
INSYN2B, INTS14, INTS4, INVS, IPMK, IPO5, IQCB1, IQGAP2, IRAK1BP1, IREB2, IRF1, IRF2BP1, IRF5, IRF9, IRS1, IRS2, IRX2-DT, IRX3, ISL2, ITCH, ITGA4, ITGA6, ITGAD, ITGB3, ITGB8,
ITM2C, ITPKB, ITPR1, ITPR3, ITPRID2, ITPRIPL1, ITSN1, IVNS1ABP, IZUMO4, JMJD7, JMJD8, JRK, JTB, KAT2B, KAT6B, KAT7, KATNA1, KATNIP, KAZALD1, KAZN, KBTBD7, KBTBD8, KCNA1, KCND2, KCND3,
KCNJ3, KCNJ4, KCNJ5, KCNK7, KCNQ3, KCNQ5, KCNS2, KCTD16, KCTD2, KCTD21, KCTD6, KCTD7, KCTD9, KDELR2, KDM1B, KDM2A, KDM5A, KDM5C, KHDC4, KHNYN, KIAA0319L, KIAA0586, KIAA2013, KICS2, KIF19,
KIF21B, KIF24, KIF26A, KIF26B, KIF2A, KIF3A, KIFC2, KIZ, KLC1, KLF11, KLF16, KLF17, KLHDC1, KLHL15, KLHL24, KLHL25, KLHL27, KLHL34, KLHL36, KLHL40, KLHL42, KLHL5, KLHL8, KLHL9, KLK2,
KLK7, KMT5A, KMT5C, KNSTRN, KPNA1, KPNA7, KPRP, KPTN, KRABD3, KRIT1, KRT1, KRT13, KRT18, KRT2, KRT32, KRT35, KRT5, KRT6C, KRTAP10-1, KRTAP10-3, KRTAP13-1, KRTAP20-4, KRTAP21-2, KRTAP21-3, KRTAP23-1,
KRTAP25-1, KRTAP26-1, KRTAP5-5, KTI12, KY, KYAT3, L1TD1, L3MBTL1, L3MBTL2, LAMA5, LAMC2, LAMP1, LAMTOR1, LAMTOR4, LAMTOR5, LAP3, LAPTM4B, LARGE2, LARP4, LARS2, LBH, LCA5, LCE1B, LCE3C, LCK,
LCLAT1, LDAH, LDHAL6B, LDLR, LELP1, LENEP, LENG8, LEO1, LEPROT, LEPROTL1, LETMD1, LGTN, LHFPL3, LHFPL6, LHX1, LHX2, LHX3, LIAS, LIMD2, LIMS1, LIN28A, LIN9, LINC00112, LINC00159, LINC00310,
LINC00323, LINC01547, LINC01555, LINGO1, LIPT1, LIPT2, LLGL1, LLPH, LMBRD1, LMCD1, LMX1B, LNPEP, LOC100129361, LOC100130987, LOC102288414, LOC284632, LOC388022, LOC400707, LOC401463, LOC642852, LOC93432, LONP1, LONRF2, LPAR6, LPGAT1,
LPIN1, LPIN2, LPO, LRAT, LRATD1, LRCH3, LRFN1, LRFN5, LRGUK, LRP11, LRP12, LRP8, LRR1, LRRC20, LRRC24, LRRC4, LRRC49, LRRC56, LRRC8B, LRRCC1, LRRFIP1, LRRFIP2, LRRK2, LRRN4, LRWD1,
LSM10, LSMEM2, LTAP1, LTBP3, LTBR, LUC7L, LY96, LYL1, LYPLA1, LYRM2, LYSET, MAB21L2, MACROD1, MAD2L1BP, MAD2L2, MAF1, MAFA, MAFF, MAFG, MAGOHB, MAIP1, MALSU1, MALT1, MAN1A2, MAN2B1,
MANBA, MANBAL, MAOA, MAP1A, MAP1S, MAP2K3, MAP2K7, MAP3K11, MAP3K20, MAP3K3, MAP4, MAP7, MAPK14, MAPK8IP1, MAPK9, MAPRE1, MARCKSL1, MARK2, MAT2B, MATCAP2, MATN3, MBLAC1, MBNL1, MCEE, MCL1,
MCM5, MCOLN1, MCPH1, MCTP1, MCTS1, MCTS2, MDFIC, MDH2, MDM2, MECR, MED13L, MED17, MED24, MED28, MED7, MED8, MED9, MEIS1, MELK, MERTK, MESD, METAP1D, METTL17, METTL18, METTL22,
METTL23, METTL25, METTL26, METTL27, METTL2A, METTL8, METTL9, MFAP4, MFN1, MFSD11, MFSD12, MGA, MGAT1, MGAT2, MGAT5, MIB1, MICA, MICAL1, MICALL1, MICALL2, MICU1, MIER1, MIER3, MIMS2, MINDY1,
MINPP1, MIOS, MIPEP, MIR100, MIR101-2, MIR103A2, MIR1205, MIR1206, MIR1237, MIR1289-2, MIR133A1, MIR144, MIR16-2, MIR1915HG, MIR193A, MIR214, MIR27A, MIR33A, MIR340, MIR365B, MIR423, MIR548I4, MIR548Q, MIR563, MIR589,
MIR591, MIR603, MIR613, MIR623, MIR675, MIR708, MIR718, MIR802, MIR874, MIRLET7A2, MIRLET7D, MIS18A, MKS1, MLYCD, MMAB, MMP7, MNMIP1, MNS1, MOB1B, MOB3C, MOCOS, MON1B, MORC3, MOS, MOXD2P,
MPC1, MPC2, MPG, MPND, MPPED2, MPRIP, MRAP, MRE11, MRGPRD, MRM3, MROH1, MRPL1, MRPL10, MRPL11, MRPL14, MRPL23, MRPL28, MRPL33, MRPL36, MRPL38, MRPL4, MRPL44, MRPL49, MRPL55, MRPL57,
MRPS11, MRPS15, MRPS31, MRPS5, MRRF, MS4A1, MSANTD1, MSC, MSL1, MSL2, MSLNL, MSN, MSRB2, MST1, MSTN, MSX1, MT1M, MTA2, MTA3, MTDH, MTF1, MTFMT, MTFR1, MTFR2, MTG1,
MTG2, MTHFD1, MTHFD2, MTHFD2L, MTMR2, MTNAP1, MTO1, MTPAP, MTRF1L, MTRFR, MTX2, MUC17, MUCL3, MUL1, MUSK, MVB12A, MVK, MYBL2, MYBPC1, MYC, MYD88, MYEF2, MYH3, MYL12A, MYL12B,
MYL4, MYO1A, MYO1H, MYO3B, MYO6, MYO9A, MYOD1, MYORG, MYPOP, MYRIP, NAA15, NAA20, NAA25, NACA, NACAD, NAGK, NAGLU, NALCN, NAMPT, NANOS1, NANS, NAP1L4, NAPEPLD, NAPSA, NARF,
NARS2, NBEAL1, NBN, NBPF15, NBR1, NCAPH2, NCBP1, NCBP3, NCOA2, NCOA3, NDC1, NDFIP1, NDFIP2, NDRG1, NDUFA11, NDUFA12, NDUFA13, NDUFA5, NDUFA7, NDUFA8, NDUFAF3, NDUFB1, NDUFB8, NDUFC2, NDUFS8,
NDUFV3, NEDD1, NEDD4, NEDD9, NEK1, NELFCD, NEMP2, NETO1, NEU1, NEUROD1, NEUROG1, NFIB, NFIX, NFRKB, NFU1, NFX1, NGLY1, NGRN, NHERF1, NHLRC2, NIBAN1, NIBAN2, NID2, NINJ1, NIPSNAP2,
NIPSNAP3B, NKAP, NKIRAS1, NKX2-2, NKX6-1, NLRP11, NME7, NMNAT3, NOC2L, NOCT, NOL12, NOL6, NOLC1, NOM1, NOP9, NOTCH4, NOX5, NPAT, NPBWR1, NPNT, NPR1, NPR3, NPTX1, NR1H4, NR2C1,
NR2C2, NR2C2AP, NR2E3, NR6A1, NRAP, NRAS, NRBP2, NRDC, NRF1, NRM, NRN1, NRP2, NRXN2, NSD1, NSMF, NSUN2, NT5DC3, NT5M, NTRK2, NUAK2, NUBP1, NUBPL, NUCB1, NUCKS1, NUCLEOLIN,
NUDT16L1, NUDT18, NUDT5, NUDT8, NUFIP1, NUMA1, NUP155, NUP93, NUPR2, NUS1, NXF1, NXPH1, NXT2, OAZ3, OBP2A, OBSCN-AS1, OCEL1, OCIAD1, ODAD4, ODC1, ODF2L, OGDH, OGFOD2, OGFR, OLA1,
OLIG2, OMG, OPCML, OPN1LW, OR10AD1, OR10G2, OR10G3, OR10K1, OR1F1, OR1K1, OR1L4, OR2V2, OR2Y1, OR4D9, OR4L1, OR4Q3, OR51S1, OR52I1, OR5E1P, OR6C3, OR6C65, OR6C70, OR8D1, OR8K1, OR9A2,
ORAI3, ORC6, ORMDL3, OSBP, OSBPL10, OSBPL2, OSBPL3, OSBPL9, OSGEPL1, OSMR, OSTM1, OTOF, OTUD5, OTUD6B, OVOL1, OXA1L, OXCT1, OXR1, P2RY12, P4HA1, PAG1, PAICS, PAIP1, PALLD, PALM2AKAP2,
PALS2, PANK2, PANK4, PAOX, PAPPA, PAQR7, PARM1, PARP1, PARP11, PARP4, PARP9, PARPBP, PART1, PATL1, PATZ1, PBRM1, PC, PCBD2, PCDH7, PCDHA1, PCDHB10, PCDHB13, PCDHB17P, PCDHB8, PCDHGA4,
PCDHGB4, PCIF1, PCK2, PCM1, PCMTD1, PCP4, PCSK6, PCSK9, PDCD11, PDCD7, PDF, PDIA4, PDIA6, PDK1, PDP2, PDS5A, PDSS1, PDXP, PEAK1, PEF1, PEG3, PELI1, PENK, PEPD, PET117,
PEX11B, PEX19, PEX6, PEX7, PF4, PFDN5, PFN1, PGGHG, PGK2, PGLS, PGM1, PGM2L1, PGM5, PHAF1, PHAX, PHB1, PHF12, PHF14, PHF20, PHLDA1, PHLDA2, PHLDB1, PHOX2B, PHPT1, PHTF1,
PI16, PI4K2A, PI4K2B, PIAS2, PIAS3, PICK1, PIGK, PIGP, PIGS, PIGT, PIGU, PIGY, PIK3C2B, PIM2, PIP5K1C, PITPNA, PITPNM1, PITPNM3, PITRM1, PIWIL1, PKD1, PKHD1L1, PKMYT1, PKNOX1, PKP4,
PLAAT2, PLAAT4, PLAG1, PLAT, PLCB3, PLCB4, PLCG1, PLCG2, PLD4, PLEKHA2, PLEKHA4, PLEKHG4B, PLEKHH1, PLIN1, PLPBP, PLPP5, PLSCR1, PLSCR4, PLXNA2, PLXNA3, PMCH, PMPCB, PMS2, PMVK, PNKP,
PNP, PNPLA2, PNPLA8, POC1A, PODXL, POFUT4, POGZ, POLA2, POLDIP2, POLG2, POLL, POLR1B, POLR1F, POLR2C, POLR2J, POLR2K, POLR3K, PON3, POP1, POTEF, POU5F1B, PPAN, PPARA, PPBP, PPIB,
PPIL6, PPIP5K1, PPM1A, PPP1CB, PPP1R10, PPP1R15B, PPP1R2B, PPP1R3C, PPP1R7, PPP2R1B, PPP2R5B, PPP3CA, PPP6R2, PPRC1, PPT1, PPTC7, PRDM12, PRDM14, PRDM15, PRDX1, PREP, PRIMA1, PRIMPOL, PRKAA1, PRKAB2,
PRKAR1A, PRKDC, PRKG1, PRMT1, PRMT2IP, PRMT3, PRMT9, PRNP, PRORP, PRPF39, PRPF8, PRPS1, PRR27, PRR35, PRR7, PRRX1, PRRX2, PRSS1, PRSS3, PRTG, PRTN3, PSAP, PSG8, PSKH1, PSKH2,
PSMA2, PSMA4, PSMA5, PSMB2, PSMB5, PSMC3, PSMC6, PSMD3, PSMD6, PSMD9, PSMG1, PSMG4, PSRC1, PSTK, PSTPIP1, PTAFR, PTBP3, PTDSS1, PTER, PTGDR, PTGER2, PTGER3, PTGER4, PTGES3, PTGIS,
PTGR2, PTGR3, PTGS1, PTN, PTP4A2, PTPA, PTPN22, PTPRA, PTPRE, PTPRG, PTPRVP, PTTG1IP, PTTG2, PTX4, PUF60, PUM1, PURB, PUS10, PUS3, PVT1, PXMP2, PXN, PYROXD1, QTRT1, R3HCC1L,
R3HDM1, R3HDM4, RAB11FIP4, RAB22A, RAB26, RAB27A, RAB29, RAB2A, RAB2B, RAB33B, RAB35, RAB38, RAB3GAP1, RAB3IL1, RAB4A, RAB5A, RAB8A, RAB8B, RABEP1, RABEP2, RABIF, RABL6, RAD23B, RAE1, RALGAPA2,
RALGAPB, RALY, RAMAC, RAMP2, RANBP2, RANBP3L, RAP2B, RAPGEF3, RASA2, RASA4, RASD1, RASGRP2, RASL10A, RASSF1, RASSF6, RBM12B, RBM18, RBM22, RBM25, RBM38, RBM4, RBM45, RBM46, RBM4B, RBMX2,
RBP1, RBPJL, RBPMS2, RC3H1, RC3H2, RCC1, RCN2, RCOR1, RCOR2, RDH12, RDH14, RDH5, RDX, RECQL4, REEP5, RELA, RELCH, RERE, RERG, RESF1, RETREG2, RFC2, RFC4, RFK, RFX1,
RFX4, RGP1, RGS14, RGS20, RGS22, RHBDD2, RHCG, RHOH, RHPN1, RHPN1-AS1, RIC8B, RIF1, RIN2, RIOX1, RIOX2, RIPOR1, RIPPLY3, RMC1, RMDN1, RMI1, RMI2, RMP64, RMRP, RNASE11, RNASEH1,
RNASEH2A, RNASEH2B, RNASEH2C, RNF103, RNF113A, RNF114, RNF122, RNF13, RNF135, RNF138, RNF145, RNF150, RNF167, RNF170, RNF19B, RNF208, RNF215, RNF222, RNF34, RNF4, RNF40, RNF41, RNF5P1, RNGTT, RNLS,
RNMT, RNPEP, RNPS1, RNU11, RNU12, RNU7-1, ROCK1, RPA2, RPL10, RPL10A, RPL13, RPL14, RPL17, RPL21, RPL22, RPL24, RPL26, RPL30, RPL35A, RPL37A, RPL4, RPL5, RPL7A, RPL7L1, RPLP0,
RPN1, RPN2, RPP14, RPPH1, RPS15, RPS16, RPS17, RPS19BP1, RPS21, RPS23, RPS24, RPS27L, RPS3, RPS5, RPSA, RPUSD2, RRM1, RRM2, RRS1, RSBN1, RSKR, RSPH3, RSPRY1, RTN4, RTN4IP1,
RTP1, RTRAF, RTTN, RUFY1, RUFY2, RUMY1, RUSC1, RUVBL1, RXFP2, RXRA, S100A13, S100A4, S1PR4, SALL1, SAMD11, SAMD14, SAMD8, SAMM50, SAMSN1, SARAF, SAXO1, SAXO6, SBK2, SBNO2, SCAF4,
SCAI, SCAMP2, SCAMP3, SCAMP4, SCAP, SCARA5, SCARNA15, SCARNA17, SCARNA2, SCARNA3, SCD5, SCFD1, SCGB1A1, SCGB1C1, SCLY, SCMH1, SCML4, SCN1A, SCNN1B, SCRN2, SCRT2, SCUBE1, SDC1, SDCBP, SDCCAG8,
SDF4, SDHB, SEC11C, SEC13, SEC22C, SEC23B, SEC23IP, SEC61B, SEC62, SEH1L, SEL1L3, SELENON, SELENOS, SELENOT, SEMA3B, SEMA6A, SEMA7A, SEMG2, SEPHS2, SEPTIN7, SEPTIN8, SERF1A, SERHL, SERPINB2, SERPINB9,
SERPINI1, SERTAD1, SERTAD2, SESN1, SESN3, SET, SETD6, SETX, SF1, SF3A1, SFPQ, SFXN1, SFXN2, SGF29, SGSM3, SH2D5, SH3BP1, SH3BP2, SH3GL1P1, SHANK1, SHC1, SHISA2, SHISA7, SHOC1, SHPK,
SHPRH, SHROOM3, SIGLEC10, SIGLEC14, SIGLEC6, SIK3, SIKE1, SIPA1, SIPA1L1, SIRPA, SIRPB1, SIT1, SIX5, SKA2, SKIC3, SKOR1, SKP1, SLAIN2, SLBP, SLC12A8, SLC12A9, SLC13A2, SLC17A4, SLC19A2, SLC1A5,
SLC20A2, SLC22A10, SLC22A11, SLC22A17, SLC22A20P, SLC22A25, SLC24A1, SLC25A12, SLC25A17, SLC25A20, SLC25A21, SLC25A24, SLC25A26, SLC25A30, SLC25A40, SLC26A7, SLC27A3, SLC28A1, SLC2A3, SLC30A2, SLC30A6, SLC30A8, SLC33A2, SLC35A2, SLC35A4,
SLC35B4, SLC35C1, SLC35D3, SLC38A1, SLC38A2, SLC38A3, SLC43A2, SLC43A3, SLC45A3, SLC46A1, SLC4A11, SLC4A2, SLC51B, SLC5A3, SLC5A7, SLC66A2, SLC6A16, SLC75A1, SLC7A1, SLC8B1, SLC9D1, SLF2, SLFN12, SLFN12L, SLTM,
SLU7, SMARCAD1, SMARCAL1, SMARCC1, SMARCC2, SMC1A, SMC2, SMC5, SMC6, SMCO1, SMCO2, SMCP, SMCR5, SMG5, SMG6, SMIM12, SMIM20, SMO, SMPD1, SMTNL1, SMYD4, SMYD5, SNAPC3, SNAPC5, SNCA,
SNIP1, SNORA16A, SNORA17A, SNORA38B, SNORA71D, SNORA78, SNORA80A, SNORD116-24, SNORD116-26, SNORD116-9, SNORD49A, SNORD55, SNORD80, SNRK, SNRNP25, SNRNP35, SNRNP48, SNRPA1, SNTA1, SNTB2, SNX13, SNX14, SNX15, SNX2, SNX21,
SNX22, SNX24, SNX30, SNX32, SNX4, SOAT2, SOCS3, SOD1, SOD2, SORD, SOWAHB, SOX11, SOX21, SOX3, SP140, SP8, SPACA3, SPAG1, SPAG4, SPARC, SPATA6, SPATA9, SPATS2, SPATS2L, SPDYC,
SPESP1, SPG7, SPIN4, SPINK1, SPIRE2, SPNS3, SPOP, SPPL2A, SPRING1, SPRR1A, SPRR2A, SPRR2D, SPRR2E, SPRR2F, SPRR2G, SPRR3, SPRR4, SPRTN, SPSB3, SPTA1, SPTBN2, SPTBN4, SPTLC3, SQLE, SRD5A3,
SREBF2, SRI, SRP19, SRP54, SRP9, SRPRA, SRRM2, SRSF10, SRSF2, SRSF4, SRSF5, SRSF6, SRSF8, SSBP2, SSBP4, SSR4P1, SSTR5, ST3GAL1, ST6GALNAC5, ST7, ST7L, STAB1, STARD3, STARD3NL, STARD7,
STAT2, STAT4, STAT5A, STAT6, STATH, STAU2, STBD1, STC2, STIM1, STIMATE, STIP1, STK10, STK11, STK16, STK25, STK35, STK40, STMN1, STRADB, STRAP, STRIP2, STUM, STX16, STX18, STX1B,
SUCLA2, SUCLG1, SUFU, SUGP1, SUGP2, SUN1, SUPT3H, SUPT4H1, SURF1, SUSD4, SUZ12, SV2A, SVBP, SVOPL, SWAP70, SYCE2, SYNGR2, SYNRG, SYT12, SYT6, SYTL1, TAB1, TACC1, TACC3, TACO1,
TACSTD2, TADA1, TADA3, TAF1, TAF1D, TAFAZZIN, TAGLN2, TAL2, TALDO1, TAMALIN, TANK, TAOK3, TAP2, TAPBP, TARS1, TARS3, TAS1R3, TAS2R5, TASOR, TAX1BP1, TBC1D1, TBC1D13, TBC1D20, TBC1D30, TBC1D31,
TBC1D3B, TBC1D9, TBC1D9B, TBCA, TBCC, TBK1, TBKBP1, TBP, TBX1, TBX2, TBX3, TBX4, TCAM1P, TCERG1, TCHP, TCP10L, TDO2, TDP2, TECTA, TEN1, TENT4A, TERF1, TERF2IP, TES, TESMIN,
TESPA1, TEX14, TFAP2C, TFDP2, TFEB, TGFBR1, TGIF2, THAP6, THBS2, THEM6, THNSL1, THPO, THTPA, TIA1, TIAM1, TICRR, TIFA, TIGD2, TIMCC, TIMM10, TIMM10B, TIMM17B, TIMM22, TIMM29, TIMM8B,
TIMM9, TINAGL1, TIPARP, TIPIN, TKT, TLCD1, TLCD3A, TLCD5, TLE3, TM2D2, TM2D3, TM6SF1, TM9SF4, TMA7, TMBIM6, TMCO1, TMED9, TMEM106B, TMEM123, TMEM128, TMEM132E, TMEM132E-DT, TMEM143, TMEM14A, TMEM154,
TMEM160, TMEM161B, TMEM165, TMEM167A, TMEM17, TMEM176B, TMEM179, TMEM185B, TMEM200B, TMEM208, TMEM223, TMEM256, TMEM258, TMEM260, TMEM273, TMEM35B, TMEM38B, TMEM42, TMEM43, TMEM60, TMEM62, TMEM63A, TMEM70, TMEM80, TMEM86A,
TMEM87B, TMEM8B, TMEM9, TMEM94, TMEM97, TMF1, TMPRSS11A, TMPRSS13, TMPRSS2, TMPRSS5, TMTC3, TMX3, TNFRSF25, TNFSF13B, TNFSF9, TNK1, TNKS2, TNNI2, TNNI3, TNNT1, TNPO2, TNRC6A, TOM1L2, TOMM70, TOP1,
TOR1A, TOR2A, TOX2, TOX4, TP53, TP53BP2, TP53I13, TP73, TPCN2, TPM4, TPRKB, TPRN, TPSG1, TPT1, TPTE2, TRADD, TRAF3, TRAF3IP2, TRAIP, TRAPPC1, TRAPPC2L, TRAPPC5, TRAPPC6A, TREML2, TRIAP1,
TRIM11, TRIM16, TRIM24, TRIM25, TRIM26, TRIM28, TRIM33, TRIM36, TRIM37, TRIM47, TRIM53AP, TRIM58, TRIM62, TRIM7, TRIM75, TRIM8, TRIP10, TRIR, TRMT1, TRMT61A, TRMU, TRNAU1AP, TRNT1, TRPC4, TRPS1,
TRPT1, TRRAP, TRUB1, TSC1, TSGA10IP, TSLIG2, TSLIG3B, TSPAN16, TSPAN2, TSPAN4, TSPAN5, TSPEAR-AS2, TSPOAP1, TSPYL4, TSR1, TTC21A, TTC23, TTC33, TTC36, TTC39C, TTC7A, TTK, TTL, TTLL4, TTYH2,
TUBA1C, TUBA8, TUBG1, TUBGCP4, TUFM, TUT1, TVP23B, TWF2, TWIST1, TXK, TXN, TXNDC15, TXNDC8, TXNL1, TXNL4A, TXNRD1, TXNRD2, TYSND1, TYW2, U2AF2, UAP1, UAP1L1, UBAC2, UBAP1, UBASH3A,
UBB, UBE2F, UBE2G2, UBE2K, UBE2L6, UBE2Q1, UBE2Q2, UBE2R2, UBFD1, UBOX5, UBP1, UBQLN4, UBR5, UBXN2B, UCK2, UCP1, UCP2, UEVLD, UGT1A10, UGT1A3, UGT2A2, UHRF2, ULBP1, ULK3, ULK4,
UNG, UPB1, UPP1, UQCC4, UQCRC1, URGCP, USB1, USE1, USO1, USP13, USP16, USP19, USP33, USP37, USP4, USP48, USPL1, UTP14C, UVSSA, VAMP1, VAPB, VARS1, VASH1, VAT1, VAV2,
VAV3, VCF1, VCL, VCP, VDAC2, VEGFB, VEGFC, VEZF1, VHL, VIPR1, VIPR2, VIRMA, VMAC, VMP1, VOPP1, VPS13B, VPS16, VPS33B, VPS35L, VPS36, VPS37C, VPS50, VPS8, VSTM2L, VWA2,
VWA8, WAPL, WARS2, WASHC4, WBP1L, WDR11, WDR24, WDR25, WDR36, WDR4, WDR41, WDR48, WDTC1, WHAMM, WLS, WNK2, WNT11, WNT2, WNT3A, WNT9A, WRAP73, WSB2, WWP2, XBP1, XIAP,
XKR3, XPC, XPO1, XRCC1, XRCC5, XRCC6, XTBD1, XYLB, YARS1, YEATS2, YIPF6, YKT6, YME1L1, YOD1, YTHDF3, YWHAE, YWHAH, ZBTB1, ZBTB11, ZBTB39, ZBTB44, ZBTB6, ZBTB7A, ZBTB7B, ZBTB9,
ZC2HC1A, ZC3H10, ZC3H18, ZC3HAV1L, ZCCHC14, ZCCHC2, ZCCHC7, ZCWPW1, ZDHHC13, ZDHHC2, ZDHHC24, ZFAND2B, ZFAND4, ZFAND6, ZFAT, ZFAT-AS1, ZFC3H1, ZFPL1, ZFR, ZFR2, ZFTA, ZFYVE19, ZFYVE27, ZGPAT, ZIC4,
ZKSCAN1, ZKSCAN4, ZMAT2, ZMAT3, ZMIZ1, ZMYM2, ZMYND12, ZNF141, ZNF174, ZNF18, ZNF180, ZNF184, ZNF185, ZNF204P, ZNF208, ZNF212, ZNF224, ZNF225, ZNF234, ZNF235, ZNF267, ZNF275, ZNF280B, ZNF296, ZNF304,
ZNF317, ZNF341, ZNF346, ZNF358, ZNF37BP, ZNF382, ZNF395, ZNF414, ZNF446, ZNF462, ZNF468, ZNF502, ZNF511, ZNF512, ZNF519, ZNF524, ZNF526, ZNF563, ZNF565, ZNF566, ZNF574, ZNF579, ZNF580, ZNF592, ZNF599,
ZNF606, ZNF616, ZNF628, ZNF654, ZNF665, ZNF688, ZNF697, ZNF7, ZNF706, ZNF71, ZNF710, ZNF718, ZNF740, ZNF746, ZNF766, ZNF780A, ZNF781, ZNF790, ZNF804B, ZNF830, ZNF846, ZNF865, ZNRF2, ZPR1, ZRSR2P1,
ZSCAN12, ZSCAN16, ZSCAN18, ZSCAN2, ZSCAN21, ZSCAN23, ZSWIM1, ZSWIM3

Gene list: ERG
v-ets avian erythroblastosis virus E26 oncogene homolog. This gene encodes a member of the erythroblast transformation-specific (ETS) family of transcriptions factors. All members of this family are key regulators of embryonic development, cell proliferation, differentiation, angiogenesis, inflammation, and apoptosis. The protein encoded by this gene is mainly expressed in the nucleus. It contains an ETS DNA-binding domain and a PNT (pointed) domain which is implicated in the self-association of chimeric oncoproteins. This protein is required for platelet adhesion to the subendothelium, inducing vascular cell remodeling. It also regulates hematopoesis, and the differentiation and maturation of megakaryocytic cells. This gene is involved in chromosomal translocations, resulting in different fusion gene products, such as TMPSSR2-ERG and NDRG1-ERG in prostate cancer, EWS-ERG in Ewing's sarcoma and FUS-ERG in acute myeloid leukemia. More than two dozens of transcript variants generated from combinatorial usage of three alternative promoters and multiple alternative splicing events have been reported, but the full-length nature of many of these variants has not been determined. [provided by RefSeq, Apr 2014] (NCBI Entrez Gene Database, 2078)
Link: http://www.ncbi.nlm.nih.gov/gene/2078
